Organism: Homo sapiens
Source: Gene Ontology annotations
Aspect: cellular component
Evidence codes: IBA biological aspect of ancestor; IDA direct assay; IEA electronic annotation; IPI physical interaction; NAS non-traceable author statement

Genes annotated directly (10):
- SYMPK (symplekin scaffold protein): part of, NAS PMID:34230059
- CPSF7: part of, IDA PMID:20695905; IPI PMID:20695905; IDA PMID:29276085
- SCAF8 (SR-related CTD associated factor 8): part of, IBA
- CLP1: part of, IPI PMID:35177536; IEA
- PCF11: part of, NAS PMID:11060040; IPI PMID:35177536; IEA; IBA
- NUDT21 (nudix hydrolase 21): part of, IDA PMID:20695905; IPI PMID:20695905; IDA PMID:21295486; IPI PMID:21295486; 3 more
- CPSF3: part of, NAS PMID:34230059
- CPSF2: part of, NAS PMID:34230059
- CSTF2: part of, NAS PMID:34230059
- CPSF6: part of, IDA PMID:20695905; IPI PMID:21295486; IDA PMID:29276085; IDA PMID:9659921

Further genes annotated to more specific terms (18):
- CPSF1
- CPSF4
- CPSF4L
- CSNK1A1 (casein kinase 1 alpha 1)
- CSTF1
- CSTF2T
- CSTF3
- FIP1L1 (factor interacting with PAPOLA and CPSF1)
- SSU72 (SSU72 homolog, RNA polymerase II CTD phosphatase)
- SSU72L1 (SSU72 like 1)
- SSU72L2 (SSU72 like 2)
- SSU72L3 (SSU72 like 3)
- SSU72L4 (SSU72 like 4)
- SSU72L5 (SSU72 like 5)
- SSU72L6 (SSU72 like 6)
- TUT1 (terminal uridylyl transferase 1, U6 snRNA-specific)
- WDR33 (WD repeat domain 33)
- ZC3H3 (zinc finger CCCH-type containing 3)

GO term: mRNA cleavage factor complex
Any macromolecular complex involved in cleavage or polyadenylation of mRNA molecules.
Identifier: GO:0005849
Parent terms: is a nuclear protein-containing complex
Child terms with annotated genes: mRNA cleavage and polyadenylation specificity factor complex (23); mRNA cleavage stimulating factor complex (3)
